Organism: Sus scrofa
Source: Gene Ontology annotations
Aspect: molecular function
Evidence codes: IBA biological aspect of ancestor; IEA electronic annotation

Genes annotated directly (5):
- ASH1L: enables, IBA; IEA
- SETBP1 (SET binding protein 1): enables, IBA
- SETD1B: contributes to, IEA | enables, IEA; IBA
- SETD4 (SET domain containing 4): enables, IBA; IEA
- ZNF605 (zinc finger protein 605): enables, IBA

Genes annotated directly: enables, IEA; IBA (4):
- KMT2A (lysine methyltransferase 2A)
- KMT2B (lysine methyltransferase 2B)
- SETD1A
- SMYD1 (SET and MYND domain containing 1)

Genes annotated directly: enables, IEA (4):
KMT2C NSD3 PRDM7 SETD3

Further genes annotated to more specific terms (3):
- SETD7
- SMYD2 (SET and MYND domain containing 2)
- SMYD3 (SET and MYND domain containing 3)

GO term: histone H3K4 methyltransferase activity
Catalysis of the reaction: S-adenosyl-L-methionine + histone H3 L-lysine (position 4) = S-adenosyl-L-homocysteine + histone H3 N6-methyl-L-lysine (position 4). This reaction is the addition of up to three methyl groups to the lysine residue at position 4 of the histone H3 protein.
Identifier: GO:0042800
Synonyms: histone H3 lysine 4-specific methyltransferase activity; histone H3K4 methylase activity; histone lysine N-methyltransferase activity (H3-K4 specific); histone methylase activity (H3-K4 specific); histone methyltransferase activity (H3-K4 specific); histone-H3K4 methyltransferase activity
Parent terms: is a protein-lysine N-methyltransferase activity; is a histone H3 methyltransferase activity
Child terms with annotated genes: histone H3K4 monomethyltransferase activity (7); histone H3K4 dimethyltransferase activity (1); histone H3K4 trimethyltransferase activity (4)
